# Creb3l2

Organism: Mus musculus
Source: miEAA, miRTarBase mature

microRNAs (2):
- mmu-miR-3065-5p
- mmu-miR-9-5p
